# male mating efficiency reduced WBPhenotype:0000843

Organism: Caenorhabditis elegans
Source: WormEnrichr library Phenotypes WormBase 2018
Set type: genes associated with a phenotype

Genes (65):
- bar-1 (Beta-catenin/armadillo-related protein 1)
- bus-18 (Lysophosphatidylinositol acyltransferase 10)
- ccpp-1 (Cytosolic carboxypeptidase 1)
- che-10 (Rootletin)
- che-11 (WD_REPEATS_REGION domain-containing protein)
- che-12 (Crescerin-like protein che-12)
- che-13 (Intraflagellar transport protein che-13)
- che-14 (SSD domain-containing protein)
- che-2 (WD_REPEATS_REGION domain-containing protein)
- che-3 (Cytoplasmic dynein 2 heavy chain 1)
- cog-1 (Homeobox domain-containing protein)
- daf-10 (Intraflagellar transport protein 122 homolog)
- daf-19 (RFX-like transcription factor daf-19)
- daf-6 (SSD domain-containing protein)
- dyf-1 (Tetratricopeptide repeat protein 30 homolog)
- dyf-11 (TRAF3-interacting protein 1)
- dyf-13 (Intraflagellar transport protein 56 homolog)
- dyf-3 (Clusterin-associated protein 1 homolog)
- dyf-4 (Protein dyf-4)
- dyf-5 (Serine/threonine-protein kinase dyf-5)
- dyf-6 (Intraflagellar transport protein 46 homolog)
- dyf-7 (Protein dyf-7)
- dyf-9
- eff-1 (Protein kinase domain-containing protein)
- egl-10 (Regulator of G-protein signaling egl-10)
- egl-14
- egl-18 (Putative transcription factor egl-18)
- egl-2 (Potassium voltage-gated channel protein eag)
- egl-43 (Zinc finger protein egl-43)
- egl-44 (TEA domain-containing protein;Transcription enhancer factor-like protein egl-44)
- egl-45 (Eukaryotic translation initiation factor 3 subunit A)
- egl-46 (Transcription factor egl-46)
- egl-47 (putative G-protein coupled receptor egl-47)
- egl-50
- emb-26
- fbf-1 (Fem-3 mRNA-binding factor 1)
- fbf-2 (Fem-3 mRNA-binding factor 2)
- hyls-1 (Centriolar and ciliogenesis-associated protein hyls-1;Hydrolethalus syndrome protein 1 homolog)
- inpp-5K (Inositol polyphosphate 5-phosphatase)
- let-23 (Receptor tyrosine-protein kinase let-23;receptor protein-tyrosine kinase)
- lex-1 (Tat-binding homolog 7)
- mab-21 (Protein male abnormal 21)
- madd-2 (E3 ubiquitin-protein ligase TRIM9)
- mec-1 (BPTI/Kunitz inhibitor domain-containing protein;CRE-MEC-1 protein;Papilin)
- mec-8 (RRM domain-containing protein)
- nck-1 (NCK (Non-Catalytic region of tyrosine Kinase) adaptor protein family)
- ncs-4 (EF-hand domain-containing protein)
- osm-1 (Intraflagellar transport protein osm-1)
- osm-3 (Osmotic avoidance abnormal protein 3)
- osm-5 (Intraflagellar transport protein 88 homolog)
- osm-6 (Intraflagellar transport protein 52 C-terminal domain-containing protein)
- pha-1 (F-box domain-containing protein;FTH domain-containing protein)
- pkd-2 (Polycystin-2)
- rax-4
- rax-5
- rax-6
- sax-2 (MOR2-PAG1_N domain-containing protein;Protein furry C-terminal domain-containing protein)
- shl-1 (BTB domain-containing protein)
- spk-1 (Serine/threonine-protein kinase spk-1)
- sqt-3 (Collagen triple helix repeat protein;Cuticle collagen 1)
- tbb-4 (Tubulin beta-4 chain)
- unc-27 (Troponin I 2)
- unc-55 (Nuclear hormone receptor unc-55)
- unc-79 (Uncoordinated protein 79)
- xbx-1 (Cytoplasmic dynein 2 light intermediate chain 1)
